MICAL1
Homo sapiens, Harmonizome dataset Pathway Commons Protein-Protein Interactions

microtubule associated monooxygenase, calponin and LIM domain containing 1.  (NCBI Entrez Gene Database, 64780)

Link: http://www.ncbi.nlm.nih.gov/gene/64780
Set type: interacting protein
Association: protein-protein associations from low-throughput or high-throughput protein-protein interaction data
Measurement: association by data aggregation

Genes (19):
- ABL1 (ABL proto-oncogene 1, non-receptor tyrosine kinase)
- CRK (CRK proto-oncogene, adaptor protein)
- EHD1 (EH domain containing 1)
- GADD45A (growth arrest and DNA damage inducible alpha)
- GRB2 (growth factor receptor bound protein 2)
- GSK3B (glycogen synthase kinase 3 beta)
- NEDD9 (neural precursor cell expressed, developmentally down-regulated 9)
- PIK3R3 (phosphoinositide-3-kinase regulatory subunit 3)
- PTK2 (protein tyrosine kinase 2)
- PXN (paxillin)
- QRSL1 (glutaminyl-tRNA amidotransferase subunit QRSL1)
- RAB10 (RAB10, member RAS oncogene family)
- RAB1A (RAB1A, member RAS oncogene family)
- RAB1B (RAB1B, member RAS oncogene family)
- RPS6KA6 (ribosomal protein S6 kinase A6)
- SRC (SRC proto-oncogene, non-receptor tyrosine kinase)
- TAB1 (TGF-beta activated kinase 1 (MAP3K7) binding protein 1)
- UBC (ubiquitin C)
- VIM (vimentin)
